Organism: Macaca mulatta
Source: Gene Ontology annotations
Aspect: molecular function
Evidence codes: IBA biological aspect of ancestor; IEA electronic annotation

Genes annotated directly (2):
- PFDN1 (prefoldin subunit 1): enables, IEA; IBA
- CCDC47 (coiled-coil domain containing 47): contributes to, IBA | enables, IEA

Genes annotated directly: enables, IEA (37):
- CCT4 (chaperonin containing TCP1 subunit 4)
- CCT5 (chaperonin containing TCP1 subunit 5)
- CCT7 (chaperonin containing TCP1 subunit 7)
- HSP90B1 (heat shock protein 90 beta family member 1)
- HSP90AA1 (heat shock protein 90 alpha family class A member 1)
- TAPBP (TAP binding protein)
- CCT6A (chaperonin containing TCP1 subunit 6A)
- HYPK (huntingtin interacting protein K)
- HSPE1 (heat shock protein family E (Hsp10) member 1)
- CD74 (CD74 molecule)
- CLPX
- ZMYND10 (zinc finger MYND-type containing 10)
- SERPINH1 (serpin family H member 1)
- HSPB6 (heat shock protein family B (small) member 6)
- CLGN (calmegin)
- CCT2 (chaperonin containing TCP1 subunit 2)
- PFDN2 (prefoldin subunit 2)
- NMNAT3 (nicotinamide nucleotide adenylyltransferase 3)
- TCP1 (t-complex 1)
- ATPAF2 (ATP synthase mitochondrial F1 complex assembly factor 2)
- DNAJA3 (DnaJ heat shock protein family (Hsp40) member A3)
- CCT8 (chaperonin containing TCP1 subunit 8)
- AHSA1 (activator of HSP90 ATPase activity 1)
- MESD
- MAN2B1 (mannosidase alpha class 2B member 1)
- CALR (calreticulin)
- CCT6B (chaperonin containing TCP1 subunit 6B)
- DNAJB11 (DnaJ heat shock protein family (Hsp40) member B11)
- RIC8B (RIC8 guanine nucleotide exchange factor B)
- WDR83OS (WD repeat domain 83 opposite strand)
- CALR3 (calreticulin 3)
- CCT3 (chaperonin containing TCP1 subunit 3)
- MOB4 (MOB family member 4, phocein)
- FKBP8 (FKBP prolyl isomerase 8)
- HSPB1 (heat shock protein family B (small) member 1)
- HSP90AB1 (heat shock protein 90 alpha family class B member 1)
- LOC720015 (10 kDa heat shock protein, mitochondrial)

Genes annotated directly: enables, IBA (22):
HSPA1L HSPA14 LYRM7 AIPL1 HSPA9 LOC720054 CDC123 PET100 TTC9C TTC9 AIP DNAJB7 TTC9B PDCL3 PSMD9 HSPA8 COX19 DNAJB6 DNLZ LOC709412 HSPA13 PBDC1

Genes annotated directly: enables, IBA; IEA (4):
- HSPA5 (heat shock protein family A (Hsp70) member 5)
- RIC3
- RIC8A (RIC8 guanine nucleotide exchange factor A)
- TSC1 (TSC complex subunit 1)

Further genes annotated to more specific terms (6):
- A0A1D5Q6J4
- LOC693438 (heat shock 60kDa protein 1 (chaperonin)-like)
- CCT8L2 (chaperonin containing TCP1 subunit 8 like 2)
- LONP1 (lon peptidase 1, mitochondrial)
- TRAP1 (TNF receptor associated protein 1)
- HSPD1 (heat shock protein family D (Hsp60) member 1)

GO term: protein folding chaperone
Binding to a protein or a protein-containing complex to assist the protein folding process.
Identifier: GO:0044183
Synonyms: protein binding involved in protein folding
Parent terms: is a molecular_function
Child terms with annotated genes: ATP-dependent protein folding chaperone (20)
